Compound: JNK-IN-7
Species: Homo sapiens
Database: Probes & Drugs

Targets (22):
- AAK1 (AP2 associated kinase 1): inhibitor; biochemical pActivity 6.0
- ATM (ATM serine/threonine kinase): inhibitor; biochemical pActivity 6.56
- BMP2K (BMP2 inducible kinase): inhibitor; biochemical pActivity 5.88
- CAMK1G (calcium/calmodulin dependent protein kinase IG): inhibitor; biochemical pActivity 5.89
- CDK10 (cyclin dependent kinase 10): inhibitor; biochemical pActivity 6.07
- CDKL5 (cyclin dependent kinase like 5): inhibitor; biochemical pActivity 6.02
- CLK4 (CDC like kinase 4): inhibitor; biochemical pActivity 5.79
- CSNK1D (casein kinase 1 delta): inhibitor; biochemical pActivity 5.93
- CSNK1E (casein kinase 1 epsilon): inhibitor; biochemical pActivity 5.7
- IRAK1 (interleukin 1 receptor associated kinase 1): inhibitor; biochemical pActivity 6.95
- MAP3K19 (mitogen-activated protein kinase kinase kinase 19): inhibitor
- MAPK10 (mitogen-activated protein kinase 10): inhibitor; covalent; biochemical pActivity 9.0; cellular pActivity 6.39
- MAPK6 (mitogen-activated protein kinase 6): inhibitor
- MAPK8 (mitogen-activated protein kinase 8): inhibitor; covalent; biochemical pActivity 8.33; cellular pActivity 7.96
- MAPK9 (mitogen-activated protein kinase 9): inhibitor; covalent; biochemical pActivity 7.73; cellular pActivity 7.34
- MELK (maternal embryonic leucine zipper kinase): inhibitor; biochemical pActivity 5.68
- NEK9 (NIMA related kinase 9): inhibitor; biochemical pActivity 5.86
- NUAK1 (NUAK family kinase 1): inhibitor; biochemical pActivity 6.16
- PIK3C3 (phosphatidylinositol 3-kinase catalytic subunit type 3): inhibitor; biochemical pActivity 5.8
- PIP4K2C (phosphatidylinositol-5-phosphate 4-kinase type 2 gamma): inhibitor
- RIOK2 (RIO kinase 2): inhibitor; biochemical pActivity 6.14
- STK17A (serine/threonine kinase 17a): inhibitor
